Organism: Mus musculus
Source: RegNetwork

Targets (3):
- App (amyloid beta precursor protein)
- Vmp1 (vacuole membrane protein 1)
- Zfand3 (zinc finger, AN1-type domain 3)

Regulator: mmu-miR-181a-1-3p
